Cell type: Patrolling monocyte, Blood
Species: Homo sapiens
Database: CellMarker 2.0
Cell Ontology: CL:0000875
Papers: Increased Frequencies of Myeloid-Derived Suppressor Cells Precede Immunodiscordance in HIV-Infected Subjects. Frontiers in immunology 2020 (PMID 33240269)
Tissue: Blood
Condition: normal

Marker genes (2):
- FCGR3A (Fc gamma receptor IIIa): reported as CD16; experiment (PMID 33240269)
- HLA-DR: experiment (PMID 33240269)
